# tumor necrosis factor receptor activity

Organism: Homo sapiens
Source: Gene Ontology annotations
Aspect: molecular function
Evidence codes: IBA biological aspect of ancestor; IDA direct assay; IEA electronic annotation; ISS sequence or structural similarity; NAS non-traceable author statement; TAS traceable author statement

Combining with tumor necrosis factor, a proinflammatory cytokine produced by monocytes and macrophages, to initiate a change in cell function.

Genes annotated directly (10):
- EDA2R (ectodysplasin A2 receptor): enables, NAS PMID:11039935; IEA
- FAS (Fas cell surface death receptor): enables, IDA PMID:12221075; IBA
- TNFRSF11A (TNF receptor superfamily member 11a): enables, IBA; IEA; ISS PMID:19940926
- TNFRSF14 (TNF receptor superfamily member 14): enables, TAS PMID:9153189
- TNFRSF18 (TNF receptor superfamily member 18): enables, TAS PMID:10074428; IEA
- TNFRSF19 (TNF receptor superfamily member 19): enables, NAS PMID:10809768
- TNFRSF1A (TNF receptor superfamily member 1A): enables, TAS PMID:2158863; IDA PMID:26183779; IEA; IBA
- TNFRSF1B (TNF receptor superfamily member 1B): enables, TAS PMID:8702885; IEA; IBA
- TNFRSF25 (TNF receptor superfamily member 25): enables, TAS PMID:9052839
- TNFRSF4 (TNF receptor superfamily member 4): enables, TAS PMID:7737295; IEA; IBA

Complexes and other annotated entities (9):
- Lymphotoxin-alpha-TNFRSF1B receptor complex: enables, NAS PMID:34445397
- Lymphotoxin-alpha-beta-LTBR receptor complex: enables, IDA PMID:33824270
- TNFSF14-LTBR receptor complex: enables, NAS PMID:18613837
- Lymphotoxin-alpha-TNFRSF1A receptor complex: enables, NAS PMID:33824270
- mTNF-TNR1B receptor-ligand core complex, BIRC2 variant: enables, NAS PMID:33324405
- sTNF:TNR1B receptor-ligand complex: enables, NAS PMID:33324405
- TNFSF14-TNFRSF14 receptor complex: enables, NAS PMID:37167762
- mTNF-TNR1B receptor-ligand core complex, BIRC3 variant: enables, NAS PMID:33324405
- Lymphotoxin-alpha-TNFRSF14 receptor complex: enables, NAS PMID:23524463

Identifier: GO:0005031
Synonyms: TNF receptor activity; tumor necrosis factor-activated receptor activity
Parent terms: is a death receptor activity
